KYSE-520
Homo sapiens, Harmonizome dataset GDSC Cell Line Gene Expression Profiles

disease: carcinoma, squamous cell (Cell Line Ontology, CLO_0007136)

Set type: cell line
Association: gene-cell line associations by differential expression of gene across cell lines
Measurement: gene expression by microarray

High expression (122):
- CDSN (corneodesmosin)
- MRPS17 (mitochondrial ribosomal protein S17)
- TLK1 (tousled like kinase 1)
- METTL4 (methyltransferase 4, N6-adenosine)
- PI3 (peptidase inhibitor 3)
- LCE2B (late cornified envelope 2B)
- PGGT1B (protein geranylgeranyltransferase type I subunit beta)
- TCFL5 (transcription factor like 5)
- PLA2R1 (phospholipase A2 receptor 1)
- SEC61G (SEC61 translocon subunit gamma)
- GTF3C3 (general transcription factor IIIC subunit 3)
- LORICRIN (loricrin cornified envelope precursor protein)
- ALOX12B (arachidonate 12-lipoxygenase, 12R type)
- SERPINB7 (serpin family B member 7)
- LANCL2 (LanC like glutathione S-transferase 2)
- ZNF133 (zinc finger protein 133)
- SERPINB13 (serpin family B member 13)
- METTL5 (methyltransferase 5, N6-adenosine)
- PRMT8 (protein arginine methyltransferase 8)
- ADH7 (alcohol dehydrogenase 7 (class IV), mu or sigma polypeptide)
- SCGB1A1 (secretoglobin family 1A member 1)
- FABP4 (fatty acid binding protein 4)
- TASP1 (taspase 1)
- GDPD2 (glycerophosphodiester phosphodiesterase domain containing 2)
- COBLL1 (cordon-bleu WH2 repeat protein like 1)
- SPRR1B (small proline rich protein 1B)
- NIPSNAP2 (nipsnap homolog 2)
- GAST (gastrin)
- ABHD3 (abhydrolase domain containing 3, phospholipase)
- CES1P1 (carboxylesterase 1 pseudogene 1)
- YES1 (YES proto-oncogene 1, Src family tyrosine kinase)
- MARCHF7 (membrane associated ring-CH-type finger 7)
- KRT1 (keratin 1)
- NCKAP1 (NCK associated protein 1)
- TGM1 (transglutaminase 1)
- CA2 (carbonic anhydrase 2)
- MOB4 (MOB family member 4, phocein)
- TMED7 (transmembrane p24 trafficking protein 7)
- THBD (thrombomodulin)
- SMCHD1 (structural maintenance of chromosomes flexible hinge domain containing 1)
- RNF111 (ring finger protein 111)
- GLTP (glycolipid transfer protein)
- IGFBP6 (insulin like growth factor binding protein 6)
- SERINC3 (serine incorporator 3)
- EGFR (epidermal growth factor receptor)
- CYP4F3 (cytochrome P450 family 4 subfamily F member 3)
- SERPINB5 (serpin family B member 5)
- SPRR1A (small proline rich protein 1A)
- PGD (phosphogluconate dehydrogenase)
- ENOSF1 (enolase superfamily member 1)
- ABCC5 (ATP binding cassette subfamily C member 5)
- DSC3 (desmocollin 3)
- SDHD (succinate dehydrogenase complex subunit D)
- CYP24A1 (cytochrome P450 family 24 subfamily A member 1)
- SLURP1 (secreted LY6/PLAUR domain containing 1)
- ITFG1 (integrin alpha FG-GAP repeat containing 1)
- USP14 (ubiquitin specific peptidase 14)
- CES1 (carboxylesterase 1)
- COMMD10 (COMM domain containing 10)
- NPL (N-acetylneuraminate pyruvate lyase)
- ANXA10 (annexin A10)
- KCNJ2 (potassium inwardly rectifying channel subfamily J member 2)
- NAB1 (NGFI-A binding protein 1)
- AP3S1 (adaptor related protein complex 3 subunit sigma 1)
- TMX2 (thioredoxin related transmembrane protein 2)
- CYP4F11 (cytochrome P450 family 4 subfamily F member 11)
- POLR3F (RNA polymerase III subunit F)
- SGPP1 (sphingosine-1-phosphate phosphatase 1)
- HSPB3 (heat shock protein family B (small) member 3)
- PIGV (phosphatidylinositol glycan anchor biosynthesis class V)
- HKDC1 (hexokinase domain containing 1)
- ARTN (artemin)
- RYR1 (ryanodine receptor 1)
- SEH1L (SEH1 like nucleoporin)
- MEGF9 (multiple EGF like domains 9)
- ACTC1 (actin alpha cardiac muscle 1)
- HAT1 (histone acetyltransferase 1)
- KLK8 (kallikrein related peptidase 8)
- SLCO1B3 (solute carrier organic anion transporter family member 1B3)
- IDH3B (isocitrate dehydrogenase (NAD(+)) 3 non-catalytic subunit beta)
- MAPK1 (mitogen-activated protein kinase 1)
- SERPINB3 (serpin family B member 3)
- DSG3 (desmoglein 3)
- TRIP4 (thyroid hormone receptor interactor 4)
- RBM7 (RNA binding motif protein 7)
- IL36G (interleukin 36 gamma)
- DDT (D-dopachrome tautomerase)
- VOPP1 (VOPP1 WW domain binding protein)
- SPINK5 (serine peptidase inhibitor Kazal type 5)
- TXN (thioredoxin)
- ZBTB14 (zinc finger and BTB domain containing 14)
- KLF5 (KLF transcription factor 5)
- RNF167 (ring finger protein 167)
- CHMP1B (charged multivesicular body protein 1B)
- ALDH3A1 (aldehyde dehydrogenase 3 family member A1)
- KRT33B (keratin 33B)
- ID1 (inhibitor of DNA binding 1)
- PPEF2 (protein phosphatase with EF-hand domain 2)
- BMP7 (bone morphogenetic protein 7)
- SLC25A28 (solute carrier family 25 member 28)
- UGT1A6 (UDP glucuronosyltransferase family 1 member A6)
- CTSV (cathepsin V)
- MAP2K1 (mitogen-activated protein kinase kinase 1)
- RETSAT (retinol saturase)
- TUB (TUB bipartite transcription factor)
- ASB7 (ankyrin repeat and SOCS box containing 7)
- SNX16 (sorting nexin 16)
- DPM1 (dolichyl-phosphate mannosyltransferase subunit 1, catalytic)
- CUL5 (cullin 5)
- CEP76 (centrosomal protein 76)
- SYCP2 (synaptonemal complex protein 2)
- MTX2 (metaxin 2)
- BRD7 (bromodomain containing 7)
- RDX (radixin)
- RXFP3 (relaxin family peptide receptor 3)
- SLC36A1 (solute carrier family 36 member 1)
- STK39 (serine/threonine kinase 39)
- IL1RN (interleukin 1 receptor antagonist)
- BDKRB1 (bradykinin receptor B1)
- CMAS (cytidine monophosphate N-acetylneuraminic acid synthetase)
- TP63 (tumor protein p63)
- AKTIP (AKT interacting protein)

Low expression (186):
APEX2, VARS1, APOL2, NFRKB, ASTN2, TAB1, ARHGDIA, NCAPH2, UBA1, P4HTM, LAS1L, IQSEC2, LSS, ARIH2, GALK1, H3C2, MCM3AP, LSM2, INTS11, POLDIP3, TJAP1, ELOA2, GPS1, BAIAP3, EGR4,
KIF1A, PSMD13, TRIM3, ALG12, CD74, ARAF, WDR33, CCDC22, CBX8, MRM3, USP47, MAP1S, TRAK2, MEIS3P1, E4F1, RHOT2, LPL, FAM50B, TLN1, MRPL52, TYW2, TBL1X, BTNL3, CXCL1, GAP43,
TBCD, NPTX1, PNMT, DIAPH2, ARID3A, ADAMTS20, RBM23, PTPRN, RBM10, LILRA2, STIMATE, CRAT, CACNB2, NALF2, FASN, CYP2A6, IL12RB1, CDX1, FLJ11710, NTHL1, HEPH, AFF3, NIF3L1, ACTR1B, ZAP70,
ST6GAL1, NOTCH4, GNG7, FZR1, CHMP4A, SLC29A2, PTDSS2, CD209, POLR2A, PES1, NOC2L, NAG18, YIPF3, JMJD6, NARF, INE1, MGRN1, NDUFS1, GABRB3, RNPS1, CORO7, CIAO3, METTL17, GGT5, IRF7,
UBIAD1, PKD1, AP1B1, CALCR, TRDMT1, SLC25A20, RGS9, ASCC2, SNRNP200, DCHS1, SMARCAL1, ADAMTS12, BRF2, MACF1, BAG6, TNFRSF9, IGF2-AS, DENND1A, HGS, EHMT2, SMC5, PLVAP, MAP4K1, OSGEP, APBA2,
PIAS4, ATP8B1, TBCCD1, GTPBP6, SSNA1, FXN, PTPRN2, PRX, ADAM28, CIAO1, RANBP3, LOC390998, VPS28, MS4A1, PCDHA10, STATH, RASAL1, GSPT1, PPP1R14D, MAGEA11, ALDH1B1, LY96, SHH, NUDT4, ST8SIA3,
MTMR8, EPO, GCNT2, SUMO1, GPR3, DGKG, RNASE4, GPR4, DVL1, TRIM27, CRELD2, CSF1, PCDHB3, CUTA, TM4SF20, PRRX1, AP2A2, NAP1L2, CSNK2B, NONO, FBP1, SUPT6H, BCL2A1, GADD45G, TMT1A,
GNAO1, EEA1, AKAP6, AAMP, RIC3, SLC30A4, S100A1, PPP4R2, ITGB3, HOXC5, MDC1
